Organism: Homo sapiens
Source: MSigDB 2026.2.Hs, Human Phenotype Ontology

Members (19):
- GIPC1 (GIPC PDZ domain containing family member 1)
- HADHA (hydroxyacyl-CoA dehydrogenase trifunctional multienzyme complex subunit alpha)
- RILPL1 (Rab interacting lysosomal protein like 1)
- HNRNPA1 (heterogeneous nuclear ribonucleoprotein A1)
- CRYAB (crystallin alpha B)
- CLCN1 (chloride voltage-gated channel 1)
- CAV3 (caveolin 3)
- LRP12 (LDL receptor related protein 12)
- NEB (nebulin)
- ABCD3 (ATP binding cassette subfamily D member 3)
- LDB3 (LIM domain binding 3)
- PNPLA2 (patatin like domain 2, triacylglycerol lipase)
- KLHL9 (kelch like family member 9)
- NOTCH2NLC (notch 2 N-terminal like C)
- MYH14 (myosin heavy chain 14)
- HADHB (hydroxyacyl-CoA dehydrogenase trifunctional multienzyme complex subunit beta)
- TRPV4 (transient receptor potential cation channel subfamily V member 4)
- MYOT (myotilin)
- NUTM2B-AS1 (NUTM2B antisense RNA 1)

Gene set: HP_PROGRESSIVE_DISTAL_MUSCLE_WEAKNESS
Progressive distal muscle weakness. Progressively reduced strength of the distal musculature. [https://orcid.org/0000-0002-0736-9199]
Exact source: HP:0009063
